Immunoglobulin E (IgE)
Therapeutic Target Database, clinical trial target

Synonyms: IgE

Drugs by highest clinical status
Phase 3: Ligelizumab
Phase 2: MEMP1972A
Phase 1: Xmab-7195 (inhibitor); PF-06444752 (modulator); MEDI4212 (modulator); AVP-13358 (inhibitor)
Discontinued in Phase 2: TAK-201 (modulator)
Terminated: TEI-9874 (modulator); IGE-026 (inhibitor)
Investigative: D17.4; IGEL1.2
